Organism: Drosophila melanogaster
Source: FlyEnrichr library GO Biological Process 2018
Set type: genes annotated to a Gene Ontology biological process

Genes (9):
Rok, edl, gig, halo, Tap42, Tsc1, Pli, Dad, rictor

Gene list: regulation of phosphate metabolic process (GO:0019220)
